Drosophila miranda: curated Gene Ontology annotations
Source: UniProt-GOA
Evidence codes: ISS sequence or structural similarity; ND no data

cellular_component (cellular component, GO:0005575)
- Est-5B (Esterase-5B): is active in, ND
- Est-5A (Esterase-5A): is active in, ND
- Est-5C (Esterase-5C): is active in, ND

mitochondrial inner membrane (cellular component, GO:0005743)
- mt:CoII (Cytochrome c oxidase subunit 2): located in, ISS

cytochrome-c oxidase activity (molecular function, GO:0004129)
- mt:CoII: enables, ISS

biological_process (biological process, GO:0008150)
- Est-5B: involved in, ND
- Est-5A: involved in, ND
- Est-5C: involved in, ND
